HssR iModulon
Staphylococcus aureus USA300, iModulonDB, dataset staph_precise165

Regulator: HssR
Function: Virulence
Category: regulatory
Overlap with the known regulon: precision 100%, recall 100%
Method: independent component analysis of an RNA expression compendium
Expression variance explained: 0.41%

Member genes:
- hrtA (USA300HOU_RS12770): hemin ABC transporter ATP-binding protein [Defense mechanisms]
- hrtB (USA300HOU_RS12775): hemin ABC transporter permease [Inorganic ion transport and metabolism]
